microRNA set: AU040320
Species: Mus musculus
Database: miEAA, NPInter mature

microRNAs (15):
mmu-miR-148b-3p, mmu-miR-542-3p, mmu-miR-30c-1-3p, mmu-miR-742-3p, mmu-miR-876-3p, mmu-miR-1955-5p, mmu-miR-1251-5p, mmu-miR-377-3p, mmu-miR-92b-3p, mmu-miR-770-3p, mmu-miR-666-3p, mmu-miR-30c-2-3p, mmu-miR-1950, mmu-miR-7a-1-3p, mmu-miR-148a-3p
